# FAM200B (zinc finger BED-type containing 11)

Organism: Homo sapiens
Source: ChEA3 tissue library, liver
Content: genes co-expressed with the factor in samples of this tissue

Co-expressed genes (300):
ATP5PF, IFT25, TMEM60, GTF2H5, COX17, NDUFA6, CMC2, NDUFC1, NDUFB3, MRPS18C, TSTD1, DEMA1, COMMD6, KBTBD3, LYPLAL1, SMDT1, TMEM242, PET100, UQCR11, COX14, NDUFB6, SEM1, NDUFS4, CAMTA1, LSM3,
NDUFA1, GLOD5, C1orf56, HMGN5, NDUFB1, CRIPT, ATP5F1E, ETFRF1, LY86, UQCR10, C18orf32, VPS29, CFAP68, COXFA4, TMEM35B, IGSF6, FMC1, PPCS, ATP5MG, SHD, COA5, TMBIM4, APOC4, SERF2, COMMD1,
ACOT13, GRIN2B, ZSWIM7, PARK7, HINT2, SMIM7, POLR3GL, MRPL40, RP11-178C3.1, MRPS14, CDC26, DBI, NDUFA5, TIMM8B, UQCC5, CSTA, COX6A2, NDUFB4, NDUFA12, MAGOHB, MSRB2, MRPL57, SNRNP35, COMMD3, PLCXD2,
POLR2I, CCL23, DNAJC19, NDUFAF4, ST20, PIN4, UQCRQ, MRPS33, NDUFB2, RBIS, KGD4, LST1, CISD1, VCF2, ANAPC15, SS18L2, BET1, PIGP, AIF1, CCDC28A, ASB8, ZFAND6, NDUFB8, IDNK, ASS1P2,
PSMA2, ZMAT5, CARD16, MRPL33, ZMYND12, STX8, OCIAD2, TMA7, SEC61B, WASHC3, NOP10, ATP5ME, SWI5, LSM5, XPA, DERA, ZCCHC10, C11orf71, FRG1, IMMP1L, RP11-231P20.2, TRAPPC2B, EEF1AKMT1, WBP4, UBE2B,
MCEE, EMC3, SAP18, SUMO1, GCHFR, SMIM19, COX6C, MTHFS, NDUFAF3, CHURC1, C1orf50, NMI, RPA3, ARLN, DNMT3L, XAGE3, GMFG, NAA38, ZNF429, CCDC167, ZCRB1, HDIP1, SMUG1P1, APOA2, NIPSNAP3A,
SDHAF2, SKP1, CRBN, DCXR, SLIRP, MRPS28, HSPB9, LRMDA, C1D, NDUFA3, MRPL22, ATP5MK, AQP11, RP11-347C12.12, SLC25A53, ZNF341, TIMM8A, CHCHD5, MICOS10, TRAPPC6A, SPAG16, POMP, COMMD7, FAM229B, TSLIG1,
PXMP2, AIG1, BORCS7, PEX39, VKORC1, NUDT6, RTP3, BLOC1S1, TPRKB, APOC4-APOC2, GTF3C6, TMEM219, TMEM205, NMRK1, TCTA, TXNL1, GSTO1, CPNE8, EIF4EBP3, ELAC1, NDUFA2, CZIB, MRPL54, NUDCD2, OARD1,
ING3, PEX11G, TMEM53, TMEM126A, NDUFA7, SMIM10L1, ISCU, NFU1, MRPL53, UBL5, COX5B, ENY2, IGLV5-45, TMEM70, IAH1, MPLKIP, COA3, ROMO1, C2orf68, LAMTOR2, HMGN3, DPY30, PLA2G12A, SMIM30, GGTA1P,
CYB5A, PTRHD1, DYNLT5, SLC66A3, COX6A1, FAM204A, LY96, RNF181, CIAO2A, APOM, MED31, CETP, WDR83OS, VAMP5, NDUFS5, RBX1, NQO2, RBP5, PEMT, HSD17B8, ING4, PSMG2, ATP5MJ, DAD1, GABARAPL2,
CTC-435M10.3, WWOX, MCUR1, DHRS12, TMEM14A, GTF2A2, SIGIRR, CD52, STMP1, SEPTIN4, EIF1B, ZNF271P, DDT, HIKESHI, ATP6V0E1, PCBD1, GPN3, C11orf52, RP11-304C16.3, POLR2F, ST20-MTHFS, C1orf53, OST4, ATP5MC1, MRPL20,
NDUFAB1, CCL15-CCL14, VMO1, ZNHIT3, AK6, COPS9, CD40, UBE2F, RAB4A, AMZ2P1, RBKS, ANKRD55, ATP23, MORN2, KLHDC9, USE1, NTHL1, SVIP, GET1, MRPL32, ETFA, C2orf76, SWSAP1, MRPL39, SELENOH
